Disease: papilloma
Species: Rattus norvegicus
Database: Alliance of Genome Resources disease annotations
Description: A cell type benign neoplam that is composed of epithelial tissue on papillae of vascularized connective tissue.
Identifier: DOID:2615
Synonyms: papillomas; papillomatoses; papillomatosis
Parent terms: is a cell type benign neoplasm; is a squamous cell neoplasm
Child terms with annotated genes: recurrent respiratory papillomatosis (12); focal nonepidermolytic palmoplantar keratoderma (2); choroid plexus papilloma (1); skin papilloma (40); inverted papilloma (4)
Evidence codes: IEA electronic annotation; IEP expression pattern

Associated genes (11):
- Serpina3c (serine (or cysteine) proteinase inhibitor, clade A, member 3C): marker via orthology, IEA based on SERPINA3 (Hsa)
- Cdkn1a (cyclin-dependent kinase inhibitor 1A): marker via orthology, IEA based on CDKN1A (Hsa)
- Tap1 (transporter 1, ATP binding cassette subfamily B member): implicated via orthology, IEA based on TAP1 (Hsa)
- Pla2g4a (phospholipase A2 group 4A): marker, IEP PMID:16621493
- Serpina3m (serpin family A member 3M): marker via orthology, IEA based on SERPINA3 (Hsa)
- Serpina3a (serine (or cysteine) peptidase inhibitor, clade A, member 3A): marker via orthology, IEA based on SERPINA3 (Hsa)
- Serpina3j (serine (or cysteine) peptidase inhibitor, clade A (alpha-1 antiproteinase, antitrypsin), member 3J): marker via orthology, IEA based on SERPINA3 (Hsa)
- Serpina3n (serpin family A member 3N): marker via orthology, IEA based on SERPINA3 (Hsa)
- Ptges (prostaglandin E synthase): marker, IEP PMID:16621493
- Ptgs2 (prostaglandin-endoperoxide synthase 2): implicated via orthology, IEA based on PTGS2 (Hsa)
- Serpina3l (serine (or cysteine) peptidase inhibitor, clade A, member 3L): marker via orthology, IEA based on SERPINA3 (Hsa)

Further genes annotated to more specific terms (55):
Ccl20, Cd274, Cib1, Ctla4, Cxcr4, Foxp3, Hgf, Ifna12l, Ifna4, Ifna4l1, Ifna5, Il10, Il12b, Il2, Il21, Il4, Il6, Il7, Kdr, Kir3dl1, Klrk1, Krt16, LOC120103158, LOC120103159, LOC120103160,
LOC120103161, LOC120103162, Myd88, Ncr1, Nlrp1a, Nlrp1b, Nlrp3, Pdcd1, Ptpn11, Ptpn6, Rhoh, RT1-B, RT1-Bb, RT1-Db1, RT1-Db2, Serpinf1, Tgfb1, Tlr2, Tlr3, Tlr4, Tlr7, Tlr8, Tlr9, Tmc6, Tmc8,
Tnf, Tnfrsf18, Tp53, Trpv3, Vegfa
